# GTPase activity

Organism: Drosophila melanogaster
Source: Gene Ontology annotations
Aspect: molecular function
Evidence codes: EXP inferred from experiment; IBA biological aspect of ancestor; IDA direct assay; IEA electronic annotation; IGI genetic interaction; IMP mutant phenotype; ISM sequence model; ISS sequence or structural similarity; NAS non-traceable author statement; TAS traceable author statement

Catalysis of the reaction: GTP + H2O = GDP + H+ + phosphate.

Genes annotated directly (40):
- Arf1 (ADP ribosylation factor 1): enables, IMP PMID:28420712; IEA; ISS
- atl (atlastin): enables, IDA PMID:19633650; IMP PMID:21368113; EXP PMID:25407413; IMP PMID:36129776; 3 more
- Cdc42 (Cell division cycle 42): enables, IDA PMID:11468292; IEA; ISS; IBA
- CenG1A (Centaurin gamma 1A): enables, IDA PMID:24845618; IEA; IBA
- CG10222 (uncharacterized protein): enables, IBA; IEA
- CG2656 (uncharacterized protein): enables, IBA; IEA
- fzo (fuzzy onions): enables, IMP PMID:9230308; IEA; ISS; IBA; 1 more
- Galphaq (G protein alpha subunit q): enables, IEA; ISS PMID:2123549
- Gyc88E (Guanylyl cyclase at 88E): enables, IDA PMID:15485853
- Marf (Mitochondrial assembly regulatory factor): enables, IEA; IBA; ISS PMID:12128227
- Miro (Mitochondrial Rho): enables, IEA; IBA; ISM PMID:24071720
- Mtl (Mig-2-like): enables, EXP PMID:10847683; IEA; IBA
- Non1 (Novel nucleolar protein 1): enables, ISS; IBA; IEA
- Ns1 (Nucleostemin 1): enables, IDA PMID:19710426
- Ns2 (Nucleostemin 2): enables, IDA PMID:21821926; IEA
- Ns3 (Nucleostemin 3): enables, IDA PMID:23436180; IEA; IBA
- Opa1 (Optic atrophy 1): enables, IEA; IBA; ISM PMID:18193945
- pnut (peanut): enables, IDA PMID:18987337; IDA PMID:25355953; IDA PMID:8636235; IBA
- Rab1 (Rab1): enables, IMP PMID:28100664; IEA; ISS; IBA
- Rab11 (Rab11): enables, IMP PMID:22778279; IEA; IBA
- Rab40 (Rab40): enables, IDA PMID:34469730; IEA; ISS; IBA
- Rab6 (Rab6): enables, IDA PMID:21795785; IEA; ISS; IBA
- Rac1 (Rac1): enables, EXP PMID:10847683; IDA PMID:11468292; IGI with cv-c PMID:15843408; IGI with mbc PMID:21389053; 2 more
- Rac2 (Rac2): enables, EXP PMID:10847683; IGI with cv-c PMID:15843408; IEA; IBA
- Rala (Ras-like protein A): enables, IDA PMID:10427090; IEA; ISS; IBA
- Rap1 (Rap1 GTPase): enables, IDA PMID:9356476; IEA; ISS; IBA
- Ras85D (Ras oncogene at 85D): enables, IDA PMID:21858158; IEA; ISS; IBA
- RecQ5 (RecQ5 helicase): enables, IDA PMID:12202752
- Rgk1 (Rad, Gem/Kir family member 1): enables, IEA; ISM PMID:24992013
- Rgk2 (Rad, Gem/Kir family member 2): enables, IEA; ISM PMID:24992013
- Rgk3 (Rad, Gem/Kir family member 3): enables, IEA; ISM PMID:24992013
- Rheb (Ras homolog enriched in brain): enables, IDA PMID:12893813; IEA; ISS; IBA
- Rho1 (Rho1): enables, IDA PMID:11468292; IGI with RhoGAPp190 PMID:11672527; IGI with cv-c PMID:15843408; IGI with RhoGEF64C PMID:17021037; 4 more
- RhoL (Rho-like): enables, TAS PMID:10847683; IEA; IBA; ISS PMID:9197407
- Ric (Ras-related protein interacting with calmodulin): enables, IEA; IBA; ISS PMID:8918462
- Scp2 (Sarcoplasmic calcium-binding protein 2): enables, IDA PMID:12892754
- Septin1 (Septin 1): enables, IDA PMID:25355953; IDA PMID:8636235; ISS; IBA
- Septin2 (Septin 2): enables, IDA PMID:8636235; ISS; IBA
- Srp54k (Signal recognition particle 54k): contributes to, IBA | enables, IEA
- SrpRbeta (Signal recognition particle receptor beta): enables, TAS PMID:14579253

Genes annotated directly: enables, IEA; ISS (19):
waw, RabX4, dnd, Arl5, Arl6, Arl2, Arf4, eIF2gamma, Arf6, Rab7, mIF2, mEFTu1, mEFTu2, CG18528, eIF5B, cta, Arl1, Rab10, Rab9

Genes annotated directly: enables, IEA; IBA (15):
CG10628, shi, CG3704, CG4849, CG33158, eEF1alpha1, Drp1, CG13390, SrpRalpha, eRF3, CG30158, CG13375, eEF1alpha2, Ns4, RhoBTB

Genes annotated directly: enables, IEA; ISS; IBA (37):
- Rab30 (Rab30)
- Rab21 (Rab21)
- Rab4 (Rab4)
- Ras64B (Ras oncogene at 64B)
- Rab39 (Rab39)
- RhoU (RhoU)
- Rab27 (Rab27)
- CG8500 (uncharacterized protein)
- Rab8 (Rab8)
- Rab9D (Rab at 9D)
- Rab9Fa (Rab at 9Fa)
- Rab3 (Rab3)
- RabX1 (RabX1)
- Sar1 (Secretion-associated Ras-related 1)
- Ran-like (Ran-like)
- Rab9E (Rab at 9E)
- Rab32 (Rab32)
- Rab19 (Rab19)
- eEF2 (eukaryotic translation elongation factor 2)
- Rab26 (Rab26)
- Rab5 (Rab5)
- Ran (Ran)
- Rab18 (Rab18)
- RabX6 (RabX6)
- HBS1 (HBS1)
- Rab9Fb (Rab at 9Fb)
- Arfrp1 (ADP-ribosylation factor related protein 1)
- RabX2 (RabX2)
- Rab9Db (Rab at 9Db)
- mEFG1 (mitochondrial translation elongation factor G 1)
- mRRF2 (mitochondrial ribosome recycling factor 2)
- Rab35 (Rab35)
- Rap2l (Ras-associated protein 2-like)
- Rab2 (Rab2)
- Rab14 (Rab14)
- Rab23 (Rab23)
- RabX5 (RabX5)

Genes annotated directly: enables, IEA (30):
128up, Arl4, Arl8, betaTub56D, betaTub60D, betaTub65B, betaTub85D, betaTub97EF, CG11356, CG13692, CG14669, CG17760, CG17819, CG2017, CG30054, CG42541, CG5116, CG5160, CG6195, CG8519, CG8641, Dgp-1, eEFSec, Galphaf, Galphai,
Galphao, Galphas, Lrrk, Past1, RhoGAPp190

Genes annotated directly: enables, ISS (4):
alphaTub67C alphaTub84B alphaTub84D alphaTub85E

Genes annotated directly: enables, ISS; IBA (5):
- CG17141 (uncharacterized protein)
- CG4789 (uncharacterized protein)
- RagC-D (Ras-related GTP binding C/D)
- Septin4 (Septin 4)
- Septin5 (Septin 5)

Genes annotated directly: enables, IBA (4):
CG7728 Tsr1 RagA-B CG15399

Shown not to apply (2):
- kappaB-Ras (kappaB-Ras): enables, ISM PMID:10657303
- Septin2 : enables, IDA PMID:25355953

Complexes and other annotated entities (4):
- ERF1-ERF3 translation termination complex: enables, NAS PMID:31410471
- RAG guanosine triphosphatase complex: enables, NAS PMID:39513902
- Signal recognition particle: enables, NAS PMID:15901661
- Signal recognition particle receptor complex: enables, NAS PMID:15901661

Further genes annotated to more specific terms (2):
- CG43324 (uncharacterized protein)
- Ggamma1 (G protein gamma subunit 1)

Identifier: GO:0003924
Parent terms: is a ribonucleoside triphosphate phosphatase activity
Child terms with annotated genes: G protein activity (37); GTPase-dependent fusogenic activity (2)
